Organism: Homo sapiens
Source: singleCellBase
Tissue: Tibial articular cartilages

Markers, PMID 32616761 (6):
- HLA-DQA1 (major histocompatibility complex, class II, DQ alpha 1)
- FCER1A (Fc epsilon receptor Ia)
- CD1C (CD1c molecule)
- TLR2 (toll like receptor 2)
- OLR1 (oxidized low density lipoprotein receptor 1)
- HLA-DQA2 (major histocompatibility complex, class II, DQ alpha 2)

Cell type: Dendritic cells, Tibial articular cartilages
Papers: Synovial cell cross-talk with cartilage plays a major role in the pathogenesis of osteoarthritis
